Organism: Homo sapiens
Source: Enrichr library Rare Diseases AutoRIF ARCHS4 Predictions
Set type: genes associated with a disease
Resource: https://amp.pharm.mssm.edu/geneshot/

Genes (200):
GAK, BACE1, PLEKHM2, CREB3L2, PI4KA, TRAPPC10, MYH9, RPTOR, HNRNPUL1, SEPTIN9, TXLNA, CLTC, PRPF19, ANAPC2, EPB41L2, PTPRN, FAM120A, KCNMA1, MINK1, CNOT1, ZDHHC5, FXYD2, PLXNB2, MAPKBP1, DHX38,
EIF3B, SBF1, ACIN1, RANGAP1, NCOR2, UBE3C, ALCAM, TPCN1, ABL1, SEC61A1, QPCT, PRKCE, EIF4B, SND1, HNRNPU, EDN3, CHD4, GLUD1, GTF3C1, MYBBP1A, NUP98, MPRIP, PALS2, LMNB2, PTPN11,
MOB1B, HMGXB3, CASR, SEC24D, GNRH2, TASOR2, ELL2, RIN2, HUWE1, PFKFB2, POLR1A, AHCTF1, PRKDC, SRCAP, G6PC2, RAP1GAP2, PDS5A, EIF4G1, XAB2, USH1C, UBTF, SLC7A8, FNDC3A, TMEM248, HNRNPL,
PHRF1, MKI67, WDR6, ZNF592, SYMPK, BRD2, CD99, CAD, ASCC3, DIDO1, ERO1B, GBF1, COBL, TMED6, SLC4A2, CEP192, TRRAP, OSBP, RAB11FIP5, SIPA1L3, CCDC71, GOLGA3, SPTBN1, ARFGEF2, GLS,
IPO7, GANAB, SLC39A7, HDLBP, RAD23B, DOCK1, NPLOC4, TJP2, RNF169, TTR, GCG, CABIN1, PAPSS2, HTT, PPP6R1, CCAR2, SMG5, SURF4, ACLY, CLIP2, HERC2, PCSK1, U2AF2, LARP1, LRPPRC,
BLTP2, PRPF8, CKAP5, URB1, HADH, UPF1, PDX1, PRRC2A, HCFC1, DST, MCM3AP, DLG1, SCG5, ENPP2, CEP350, ZC3H7B, KDM3B, CDC42BPB, DDB1, HEPACAM2, GNAS, TEAD1, CHGB, KCNK16, AP1B1,
ZFP91, ANKH, WFS1, DNM2, USP19, PTBP1, LARP4B, ACTN4, SLC30A8, NCAPD2, DHX37, ANKRD52, KDM5C, TBC1D9B, INCENP, NR2C2, SEC31A, RANBP2, SUPT6H, INF2, NUP205, CDC42BPA, CHPF2, SNRNP200, CARM1,
NCKAP1, TRIO, UBR4, INTS1, ECPAS, MAFA, PCNX3, GCN1, PNPLA6, TAOK2, CBX6, USP24, PLCB3, NSD1, FAM114A1, SCGN, NOP9, INS, ATXN2L, NUMA1, CPE, ANXA7, NEURL4, TGOLN2, DYNC1H1

Set: Intestinal atresia multiple
